golgi-associated vesicle
Homo sapiens, Harmonizome dataset COMPARTMENTS Curated Protein Localization Evidence Scores

Any vesicle associated with the Golgi complex and involved in mediating transport within the Golgi or between the Golgi and other parts of the cell. (Gene Ontology, GO_0005798)

Set type: cellular component
Association: protein-cellular component associations by integrating evidence from manual literature curation
Measurement: association by literature curation

Genes (63):
AP1G2, SPPL2B, SPPL2A, STEAP2, GOPC, COPB2, COPB1, TICAM2, COPG2, AFTPH, RASSF9, SCYL1, ZDHHC17, FURIN, NCALD, DIPK2A, RAB14, COPZ2, COPZ1, CSPG5, AP2A1, SPPL3, GPHRA, RAB27B, ADAM10,
SPG21, AP1S1, TMED7, GPHRB, TMED2, TMED9, ITM2B, IGF2R, ARFGAP1, TYR, GJA1, VPS41, COPE, COPA, AP3B2, PI4KA, ZDHHC13, TMED3, TMED10, SCFD1, ARCN1, OCRL, COPG1, SYNRG, ATP7A,
MAP6D1, SLC2A4, STK16, RAB8B, CLTCL1, PACS1, CHIC2, CLTB, CLTC, RAB8A, ACR, SORT1, CLTA
